Set: Epithelial Cell Lung Mouse
Species: Mus musculus
Database: Enrichr library CellMarker 2024
Set type: marker genes of a cell type
Resource: http://bio-bigdata.hrbmu.edu.cn/CellMarker/

Genes (318):
Tspan8, Gpr85, Hmga1, Nos2, Vamp8, Frk, Etv5, Als2, Mecom, Gca, Lamc2, Krtcap3, Crlf1, Arhgef16, Clic3, Igfbp2, Sema3e, Enpp4, Clmn, Syngr1, Cgn, Pecam1, Fgf1, Foxa2, Cd164l2,
Pcyox1, Abca3, Lamb3, Hipk2, Elf3, Tmem54, Plxnb1, Sec14l4, Lama3, Tmem213, Rab27b, Krt18, Vsig2, Epcam, Mettl26, Bicd1, Tinag, Mbip, Wfdc2, Rrp9, Ocln, Ociad2, Fam117a, Icam1, Bspry,
Alcam, Hes1, Nkx2-1, Llgl2, Ptprf, Mpzl2, Psmg3, Dlk1, Adgrg1, Frem2, Trim2, Dsp, Hdlbp, Tc2n, Clic6, Sftpb, Pla2g1b, Cldn6, Slc16a12, Myo1e, Spint1, Hmga2, Grb7, Ccdc181, Bex1,
Edn3, Ppp1r14c, Cpm, Clu, Lpcat1, Fgfr2, Krt8, Tfam, Rassf7, Clcn3, Scgb3a2, Prss8, Miga1, Slc25a37, Epb41l1, Foxj1, Wdr81, Plch1, Hid1, Ctnnd2, Cftr, Maob, Tmem171, Dsg2, Wdr31,
Ncmap, Slc15a2, Rarg, Cxadr, Krt23, Cldn7, Dnal4, Dgkd, Cldn3, Chchd10, Lmo7, Neurl4, Phykpl, Ass1, Adck2, Cldn10, Sema3c, Srd5a1, Esrp1, Acsl4, Rab25, Large2, Hmgn1, Npc2, Atp6v1c2,
Cdkn1c, Tanc2, Rab15, Tirap, Ifngr1, B4galt3, Wwc1, Ldhb, Tcf20, Ripk4, Stk25, Gsta4, Plekhb1, Hpn, Esrp2, Bcl11b, Pglyrp1, Atp1b1, Rtcb, Nedd4l, Rbpjl, Myh7, Cdh16, Thbs3, Klf5,
Mal2, Trib3, Col4a5, Nucb2, Tom1l1, Mical2, Bex4, Reep6, Prr13, Nexmif, Lgi3, Cd24a, Ptpn13, Stx17, Epb41l5, Rmdn2, Eps8l2, Slco4c1, Fam234b, Arhgap8, Irx1, Pdpn, Sdc4, Pls1, Zbtb24,
Lama5, Myo5c, Uprt, Actn4, Hopx, Bcat2, Fmod, Vwf, Stx19, Muc1, Dpp4, Sec14l3, Hacd3, Snx7, Cystm1, Matn4, Rab3d, Il18r1, Plek2, Pdgfa, Serinc2, Npm3, Krt7, Smoc2, Gja1,
Erbb3, Mapk13, Slc6a14, Scgb1a1, Dlgap5, Sox9, Krt19, Msh2, MT2A, Akap5, Sh2d4a, Slc26a9, Cfi, Ormdl2, Tacstd2, Zbtb18, Ccdc43, Foxa1, Rusc1, Cckar, Napsa, Id2, B3gnt9, Cldn18, Slc39a8,
Dcxr, Hmgn3, Atp8a1, Thtpa, Ldha, Acly, Prr15l, Ppp1r3b, Pccb, Strbp, Baiap2l1, Elapor1, Dram1, Rab38, Adamts18, Cdh1, Ager, Fermt1, Anxa1, Rnf114, Egfl6, Lypd2, Cecr2, Elf5, Prcd,
Fkbp4, Ank3, Mgst1, Hes6, Shh, Entpd3, Irx2, Mia, Sdc1, Rab11fip1, Gprc5a, Arrdc1, Gne, Habp2, Dctd, Pdzk1ip1, Slc34a2, Ano1, Celsr1, Sh3bgrl2, Kcnk1, Tcea3, Stk26, Sfn, Grhl2,
Phgdh, Sftpc, Slc2a1, Asns, Cdh8, Irx3, Ctsh, Pgap2, Ezr, Ap1m2, Tspan15, Tnfsf9, Foxp2, Plpp2, Kyat1, Ptgr1, Crb3, Rai14, Fxyd3, Pcsk7, Spint2, P3h2, Igfbp5, Zfand2b, Gata6,
Col4a6, Itgb6, Cytl1, Plb1, Plaat3, Flrt3, Il33, Arhgap44, Igsf5, Pcbd1, Cldn4, Nipsnap1, Eps8, Rab20, Bltp3b, Nfe2l2, Sftpa1, Myh7b
